Organism: Drosophila melanogaster
Source: Alliance of Genome Resources disease annotations
Evidence codes: IEA electronic annotation

Associated genes (1):
- tapas (tapas): implicated via orthology, IEA based on TDRD7 (Hsa)

Disease: cataract 36
A cataract that has material basis in homozygous mutation in the TDRD7 gene on chromosome 9q22.33.
Identifier: DOID:0110247
Synonyms: autosomal recessive congenital cataract 4; CATC4; CTRCT36; TDRD7-RELATED DISORDER
Parent terms: is a autosomal recessive disease; is a cataract
